Organism: Mus musculus
Source: MSigDB 2026.2.Mm, Mammalian Phenotype Ontology

Members (26):
Sod2, Slc6a9, Nr2f1, Olig2, Strada, Ptchd1, Slc7a7, Zic1, Prepl, Plod1, Vapb, Htr2c, Slc6a8, Ptgs1, Slc18a3, Pex13, Kcnj6, Gatm, Ndufs4, Btd, Ndn, Pmm2, Elp2, Mybpc2, Taok1,
Zdhhc9

Set: MP_HYPOTONIA
decreased muscle tension resulting in limpness of the muscles in the resting state, not to be confused with weakness
Exact source: MP:0004144
